Organism: Homo sapiens
Source: Harmonizome dataset GO Biological Process Annotations 2015
Set type: biological process

Genes (13):
- ADH7 (alcohol dehydrogenase 7 (class IV), mu or sigma polypeptide)
- AGTR2 (angiotensin II receptor type 2)
- CD46 (CD46 molecule)
- CER1 (cerberus 1, DAN family BMP antagonist)
- DAND5 (DAN domain BMP antagonist family member 5)
- DKK1 (dickkopf Wnt signaling pathway inhibitor 1)
- ESR2 (estrogen receptor 2)
- FBN1 (fibrillin 1)
- FBN2 (fibrillin 2)
- GREM2 (gremlin 2, DAN family BMP antagonist)
- IL18BP (interleukin 18 binding protein)
- LRPAP1 (LDL receptor related protein associated protein 1)
- LTBP1 (latent transforming growth factor beta binding protein 1)

Set: extracellular regulation of signal transduction
Any regulation of signal transduction that takes place in the extracellular region. (Gene Ontology, GO_1900115)
Link: http://amigo.geneontology.org/amigo/term/GO:1900115
